Organism: Homo sapiens
Source: Harmonizome dataset Pathway Commons Protein-Protein Interactions
Set type: interacting protein
Association: protein-protein associations from low-throughput or high-throughput protein-protein interaction data
Measurement: association by data aggregation

Genes (66):
ACACB, APP, CCDC85B, CDK6, CNOT1, CPM, DCP1A, DCP2, DDX17, DDX6, ECH1, EDC3, EDC4, ELAVL1, EMD, ENO1, EXOSC6, EXOSC8, GIGYF1, H1-3, H3C2, HDAC1, HDAC3, HDAC7, HMGB1,
HNRNPA2B1, HNRNPC, HNRNPH2, HNRNPUL1, HOXC9, HSPA4, IGF2BP3, LIN28A, MAP3K4, MAPK1, MAPKAPK2, MEX3D, MOV10, MRPL15, MRPL38, NCBP2, NFKB1, NUCLEOLIN, NUP214, PABPC1, PLOD1, PTGS2, RALY, RPS9, SFN,
SH3KBP1, SRRM2, TNF, TRAF2, UBC, UPF1, UPF2, XRN1, YBX1, YWHAB, YWHAE, YWHAG, YWHAH, YWHAQ, YWHAZ, ZDHHC17

Set: ZFP36
ZFP36 ring finger protein.  (NCBI Entrez Gene Database, 7538)
Link: http://www.ncbi.nlm.nih.gov/gene/7538
